GO term: mCRD-mediated mRNA stability complex
Species: Drosophila melanogaster
Database: Gene Ontology annotations
Description: A protein complex that binds to, and promotes stabilization of, mRNA molecules containing the major coding region instability determinant (mCRD) by bridging the mCRD domain and the poly(A) tail of the mRNA. In human, it consists of CSDE1, HNRPD, PABPC1, PAIP1 and SYNCRIP.
Identifier: GO:0106002
Synonyms: major coding region determinant of instability-mediated mRNA stability complex; major coding region instability determinant-mediated mRNA stability complex; major coding region instability determinant-poly(A)-bridging complex; major coding-region determinant of instability - poly(A) tail-bridging complex; mCRD-poly(A)-bridging complex
Parent terms: is a protein-containing complex; part of cytosol
Aspect: cellular component
Evidence codes: IBA biological aspect of ancestor

Genes annotated directly (1):
- Unr (Upstream of N-ras): part of, IBA
